MTFMT
Homo sapiens, miEAA, NPInter mature

microRNAs (21):
hsa-miR-1236-3p, hsa-miR-132-3p, hsa-miR-141-3p, hsa-miR-198, hsa-miR-2117, hsa-miR-212-5p, hsa-miR-320a-3p, hsa-miR-320b, hsa-miR-374a-3p, hsa-miR-374b-3p, hsa-miR-4284, hsa-miR-4307, hsa-miR-4316, hsa-miR-452-3p, hsa-miR-488-3p, hsa-miR-548t-5p, hsa-miR-564, hsa-miR-606, hsa-miR-877-3p, hsa-miR-942-5p, hsa-miR-96-5p
